Organism: Homo sapiens
Source: Enrichr library Rare Diseases AutoRIF ARCHS4 Predictions
Set type: genes associated with a disease
Resource: https://amp.pharm.mssm.edu/geneshot/

Genes (200):
TBC1D2B, TRIM25, MOB3C, NIPAL4, METRNL, CAPG, CAPZB, TMEM259, MYO1E, CEBPB, PLAUR, EHD4, C1QC, MGAT1, DRAM1, ELL, RNH1, LAP3, BCL3, CMTR1, UPF1, TMBIM1, PPP6R1, RNF19B, IER3,
ATF5, FCGRT, HLA-A, DHX58, CHMP4B, CCRL2, TNFRSF1B, EML3, MOGS, AMPD3, RAB5C, TCIRG1, SLC43A3, TNFRSF14, NAGLU, SLAMF7, ACOD1, KCNN4, H6PD, CTSA, SPHK1, CTSB, LACTB, NFKB2, SZRD1,
AP1B1, SLC4A2, EPOP, HELZ2, CD40, PLEKHM2, PPARD, CLCF1, SLC15A3, CH507-9B2.1, WDR81, TNFSF9, TICAM1, ZNFX1, UBE2Z, FMNL3, ANXA11, ITPKC, SOCS1, CREG1, CAPN1, IL27, CTSZ, TNFAIP2, DNM2,
VAC14, APH1A, MINK1, SBNO2, CTSH, LILRB2, CXCL16, REXO1, ADORA2A, S100A11, GRN, SDF4, SOCS3, NECTIN2, MICALL1, TOM1, CHPF2, SEC61A1, NFKB1, TMEM63B, RELB, MMP14, INF2, LAMP1, TSPAN33,
SH3BP1, PIM3, ABCC1, PPIF, ARHGAP31, TYMP, CD68, RRBP1, SLAMF1, LRP10, MVP, AGPAT3, JUP, EHD1, OGFR, RIPK1, SDC1, C1QA, IRAK2, GM2A, TNIP1, SRC, CDKN1A, MYH9, SPSB1,
PARP12, GRINA, MMP19, ICAM1, RAB35, FBRS, DOT1L, GPR84, GRAMD1A, PFKFB3, PLXNB2, IL1RN, TAP1, NINJ1, IL15RA, FLVCR2, ELF4, PHRF1, PML, PI4K2B, OASL, MAPKAPK2, SEPTIN9, ERF, ANAPC2,
SQOR, FOSL2, IL10RA, IRF5, ABCD1, PTPN1, TMEM127, GAK, MAN2B1, CLPTM1, CLCN7, MYO9B, CTSD, TRIP10, STAT6, NUCB1, DTX2, KHNYN, ZDHHC5, MSC, AKT1S1, FLII, SUPT6H, IL4R, DUSP5,
ACTN4, SCAF1, CD274, PSAP, SIGLEC1, ISY1-RAB43, SLC38A10, FURIN, CCR5, TRAF1, LILRB4, PARP10, EMILIN2, SLC2A6, RAPGEF1, UNC93B1, AP5Z1, PNPLA6, ZC3H12A, GAA, STEAP3, WDR1, NFKBIE, RAB7B, LGALS9

Gene set: Pseudopelade of Brocq
